PFOCR Pathways 2023
Organism: Homo sapiens
Source: Enrichr
Each entry lists genes read from a pathway figure of a published paper.

## PMC1415320 F6
Genes: TGFB1, LEF1, SMAD3, SMAD2, GSK3B, SMAD4, CDH1

## PMC1421301 F1
Genes: IRF1, STAT1, IRF2, TAP1, CIITA, JAK2

## PMC1431720 F7
Genes: CSF1R, TLR1, IL4R, STAT1, IFNG, TLR7, TLR4

## PMC1440308 F6
Genes: IL4R, STAT1, STAT4, STAT6, GATA3

## PMC1440308 F7
Genes: ATF2, IL4R, CD4, STAT4, TRAF6, STAT6, GATA3, ITK

## PMC1447421 F10
Genes: PCNA, POLK, RAD18, ATM, ATR

## PMC7426366 F1
Genes: SMS-PS, KDSR, GBA1, CERK, SMS

## PMC6244318 F1
Genes: INS2, INSR, BAD, FAS, TSC2, GRB2, INS, FOXO1

## PMC4459530 F1
Genes: BCR, RELA, CD40, LTBR, RELB

## PMC1479345 F7
Genes: POLR2A, LAMP2, MYC, TCEA2, DBI

## PMC1482580 F4
Genes: EDARADD, SHH, SOSTDC1, LTB, RELB, DKK4, EDAR

## PMC4961996 F2
Genes: SMAD3, SMAD2, SMAD4, SMURF1, MTOR

## PMC1487177 F7
Genes: INSR, AKT1, AKT2, PTEN, PDK1

## PMC2818158 F1
Genes: TRA, MAL, IRF3, TNF, TLR4, TLR3

## PMC1501125 F1
Genes: GSK3B, APC, CDH1, CCN6, TP53, PTEN, TCF4

## PMC1502028 F4
Genes: STAT3, PTEN, TSC1, MTOR, EGFR

## PMC1502453 F5
Genes: EGF, SMAD4, SMAD1, CDH11, SMAD6, EGFR, HOXC8, CD44

## PMC150381 F2
Genes: SMAD4, CDK6, CDK4, CDK2, KRAS

## PMC151358 F5
Genes: STS, ENDOG, DLC1, HTRA2, BAX, BMF

## PMC1522081 F7
Genes: MACF1, GSK3B, APC, CAT, LRP6

## PMC1525002 F4
Genes: ADH4, ADH5, ENO1B, PGK1, ENO1, ENO2

## PMC1526546 F1
Genes: CD86, CD40, TLR9, CD28, PDC

## PMC3579143 F8
Genes: MYD88, SOCS1, IRAK2, TRAF6, TAB3, IRAK4, TAB2

## PMC6768854 F7
Genes: SESN3, CDK1, TCF4, EZH2, FOXO1

## PMC155638 F1
Genes: ATF2, MEF2C, ETS1, ELK1, ETS2, CDC42

## PMC7120249 F1
Genes: IL1B, ATG16L1, IRGM2, NOD2, IRGM, TLR4

## PMC156764 F1
Genes: MYD88, RELA, TRAF6, TRADD, FADD, TNF

## PMC1571066 F2
Genes: SMAD3, SMAD2, SMAD5, SMAD4, SMAD1, SMAD7, SMAD6

## PMC2936527 F1
Genes: NAMPT, AFMID, KYNU, NAPRT, KMO

## PMC1573858 F1
Genes: JUN, TH, DBH, FOS, FRK

## PMC1599931 F1
Genes: RHEB, RICTOR, PDK1, EIF4E, MTOR

## PMC1601944 F1
Genes: EPO, CDH1, VHL, TGFA, EGFR

## PMC1601946 F1
Genes: APC, SMAD4, SMURF2, SMURF1, WWP1, ITCH

## PMC7705115 F4
Genes: SMAD3, SMAD2, ERBB4, MAK, IL6R, JAK2

## PMC3499662 F1
Genes: ALG1L1P, XBP1, BAX, AGA, TRAF2

## PMC1636849 F8
Genes: SOX2, ZFP42, GATA6, NANOG, GRB2

## PMC164216 F5
Genes: TLR2, MYD88, TRAF6, LTA, TAB1, TLR4

## PMC1664647 F1
Genes: CASP8, CASP6, XIAP, FAS, CASP3

## PMC1681468 F5
Genes: EGF, GAB1, GRB2, EGFR, SHE

## PMC1681476 F1
Genes: EGF, MYC, GRB2, PDK1, EGFR, SHE

